# absent pulmonary alveoli

Organism: Mus musculus
Source: Mouse Genome Informatics, Mammalian Phenotype annotations of single-gene genotypes

absence of the saclike terminal dilation of the respiratory bronchioles, alveolar ducts and alveolar sacs across which gas exchance occurs between alveolar air and the pulmonary capillaries

Genes whose perturbation gives this phenotype (3):
- Lmnb1 (lamin B1): Lmnb1<Gt(XA130)Byg>/Lmnb1<Gt(XA130)Byg> PMID:15232008
- Pdgfa (platelet derived growth factor, alpha): Pdgfa<tm1Cbet>/Pdgfa<tm1Cbet> PMID:8681381
- Tcf21 (transcription factor 21): Tcf21<tm1Eno>/Tcf21<tm1Eno> PMID:10944221; Tcf21<tm1Jrt>/Tcf21<tm1Jrt> PMID:10572052; Tcf21<tm2Eno>/Tcf21<tm2Eno> PMID:10944221

Identifier: MP:0001184
Parent terms: is a abnormal pulmonary alveolus morphology
